# cellular response to butyrate

Organism: Homo sapiens
Source: Gene Ontology annotations
Aspect: biological process
Evidence codes: IEA electronic annotation

Any process that results in a change in state or activity of a cell (in terms of movement, secretion, enzyme production, gene expression, etc.) as a result of a butyrate stimulus.

Genes annotated directly (2):
- CAMP (cathelicidin antimicrobial peptide): involved in, IEA
- CLDN1 (claudin 1): involved in, IEA

Identifier: GO:1903545
Parent terms: is a cellular response to fatty acid; is a response to butyrate
